Organism: Homo sapiens
Source: Enrichr library Orphanet Augmented 2021
Set type: genes associated with a disease
Resource: http://www.orphadata.org/

Genes (109):
ABCE1, ARHGAP11A, ASCC3, ASPM, ATAD2, BRCA1, BRCA2, BRIP1, BUB1, BUB1B, C5orf34, CCNA2, CDCA2, CDK1, CDKN2A, CENPE, CENPF, CENPI, CEP55, CHEK1, CIP2A, CKAP2, CKAP2L, CLSPN, CSE1L,
DDIAS, DEPDC1, DIAPH3, DLGAP5, DTL, ECT2, ERCC6L, ESCO2, EXO1, FANCB, FANCI, FANCM, FBXO5, FIGNL1, G3BP1, GINS1, GSTCD, HAUS6, HEATR1, HELLS, HMMR, KIF11, KIF14, KIF15, KIF18A,
KIF20B, KIF23, KNL1, KNTC1, KRAS, LIN9, MAD2L1, MASTL, MCM10, MELK, NAA15, NCAPG, NCAPG2, NDC1, NDC80, NEDD1, NEMP1, NOC3L, NPM1, NUF2, NUP107, NUP155, NUP205, NUSAP1, PALB2,
PALLD, PARPBP, PHF6, PLK4, POLA1, POLQ, PPAT, RABL3, RAD18, RAD51AP1, RBBP8, RFC3, RFWD3, RRM1, SASS6, SENP1, SGO1, SGO2, SKA3, SMAD4, SMC2, SMC4, SPDL1, STIL, SUV39H2,
SYNCRIP, TOP2A, TOPBP1, TP53, TTK, WDHD1, WDR36, XRCC5, ZWILCH

Gene list: Familial pancreatic carcinoma ORPHA:1333
